Organism: Homo sapiens
Source: Alliance of Genome Resources disease annotations
Evidence codes: IAGP association of genotype and phenotype

Associated genes (1):
- ZNF513 (zinc finger protein 513): implicated, IAGP

Disease: retinitis pigmentosa 58
A retinitis pigmentosa that has material basis in mutation in the ZNF513 gene on chromosome 2p23.
Identifier: DOID:0110362
Synonyms: RP58; ZNF513-RELATED CONDITION
Parent terms: is a retinitis pigmentosa
